Organism: Caenorhabditis elegans
Source: Alliance of Genome Resources curated wild-type expression

Genes expressed here (3):
- egl-18 (Putative transcription factor egl-18): (Nematoda Life Stage, in situ reporter) PMID:11532911
- elt-6 (Transcription factor elt-6): (Nematoda Life Stage, in situ reporter) PMID:11532911
- ten-1 (EGF-like domain-containing protein;Teneurin-1;Tox-GHH domain-containing protein): (Nematoda Life Stage, in situ reporter) PMID:15936327

Structure: ABplaaapap
Embryonic cell of pedigree ABplaaapap, precursor of hyp5 syncytium.
Identifier: WBbt:0005911
Parent terms: is a embryonic cell
